cAMP metabolic process
Homo sapiens, Gene Ontology annotations

The chemical reactions and pathways involving the nucleotide cAMP (cyclic AMP, adenosine 3',5'-cyclophosphate).

Identifier: GO:0046058
Synonyms: 3',5' cAMP metabolic process; 3',5' cAMP metabolism; 3',5'-cAMP metabolic process; 3',5'-cAMP metabolism; adenosine 3',5'-cyclophosphate metabolic process; adenosine 3',5'-cyclophosphate metabolism
Parent terms: is a purine ribonucleotide metabolic process; is a cyclic purine nucleotide metabolic process
Child terms with annotated genes: cAMP biosynthetic process (13); cAMP catabolic process (9)
Aspect: biological process
Evidence codes: IEA electronic annotation; IMP mutant phenotype; TAS traceable author statement

Genes annotated directly (4):
- EPHA2 (EPH receptor A2): involved in, IMP PMID:27385333
- ADCYAP1R1 (ADCYAP receptor type I): involved in, IEA
- PTHLH (parathyroid hormone like hormone): involved in, TAS PMID:2549037
- PTH (parathyroid hormone): involved in, TAS PMID:9927325

Further genes annotated to more specific terms (21):
ADCY4, PDE8A, ADCY8, PDE4B, PDE8B, ADCY1, ADCY3, ADCY2, PDE10A, ADCY7, PDE4A, PDE7B, ADCY6, ADCY10, ADCY5, PDE4D, ADCY9, NTSR1, PDE7A, PDE4C, CARTPT
